Organism: Mus musculus
Source: Alliance of Genome Resources disease annotations
Evidence codes: TAS traceable author statement

Associated genes (1):
- Copg1 (coatomer protein complex, subunit gamma 1): implicated, TAS (Copg1<em1Geha>) PMID:33529166

Disease: polyclonal hypergammaglobulinemia
Identifier: DOID:2344
Parent terms: is a plasma protein metabolism disease
